BTN2A2
Homo sapiens, Harmonizome dataset Pathway Commons Protein-Protein Interactions

butyrophilin, subfamily 2, member A2. Butyrophilin is the major protein associated with fat droplets in the milk. This gene is a member of the BTN2 subfamily of genes, which encode proteins belonging to the butyrophilin protein family. The gene is located in a cluster on chromosome 6, consisting of seven genes belonging to the expanding B7/butyrophilin-like group, a subset of the immunoglobulin gene superfamily. The encoded protein is a type I receptor glycoprotein involved in lipid, fatty-acid and sterol metabolism. Several alternatively spliced transcript variants encoding different isoforms have been found for this gene. [provided by RefSeq, Oct 2010] (NCBI Entrez Gene Database, 10385)

Link: http://www.ncbi.nlm.nih.gov/gene/10385
Set type: interacting protein
Association: protein-protein associations from low-throughput or high-throughput protein-protein interaction data
Measurement: association by data aggregation

Genes (2):
CREB3, UBC
